Organism: Danio rerio
Source: Gene Ontology annotations
Aspect: molecular function
Evidence codes: IDA direct assay

Shown not to apply (3):
- hsd17b1: enables, IDA PMID:15026171
- hsd17b2: enables, IDA PMID:17085046
- rdh8b: enables, IDA PMID:15026171

GO term: testosterone dehydrogenase (NAD+) activity
Catalysis of the reaction: testosterone + NAD+ = androst-4-ene-3,17-dione + NADH.
Identifier: GO:0047035
Synonyms: testosterone 17-beta-dehydrogenase (NAD+) activity; testosterone 17b-dehydrogenase activity
Parent terms: is a 17-beta-hydroxysteroid dehydrogenase (NAD+) activity
